# Thap1 (THAP domain containing, apoptosis associated protein 1) (part 2 of 2)

Organism: Mus musculus
Source: TFLink, small- and large-scale evidence

Targets, continued:
Mrps17, Mrps18b, Mrps21, Mrps22, Mrps24, Mrps35, Mrps7, Mrps9, Mrrf, Mrto4, Msh4, Msmo1, Mt3, Mt4, Mtarc1, Mtarc2, Mtco2, Mtdh, Mterf3, Mterf4, Mtf1, Mtf2, Mtfr1l, Mtg1, Mtg2,
Mthfd1, Mthfd1l, Mtif3, Mtm1, Mtmr11, Mtmr14, Mtmr3, Mtmr6, Mtnd5, Mto1, Mtpn, Mtrex, Mtus2, Mtx1, Muc1, Muc2, Mxd3, Mxd4, Mybbp1a, Mybpc3, Myc, Myg1, Myh13, Myl12a, Myl12b,
Myl3, Myl4, Myl9, Mylip, Mylk2, Mymk, Mynn, Myo15b, Myo18a, Myo19, Myo1g, Myo6, Myom2, Myom3, Myorg, Mypop, N4bp1, N4bp2l1, N4bp2l2, Naa38, Naa60, Naaa, Naca, Nacad, Nadk,
Nadsyn1, Nagk, Nagpa, Nanp, Napepld, Napg, Napsa, Nars1, Nasp, Nat10, Nat2, Nat8f1, Nat9, Natd1, Nav2, Ncaph2, Ncdn, Nckipsd, Ncoa4, Ncoa7, Ncstn, Ndc80, Ndfip2, Ndn, Ndor1,
Ndrg1, Ndrg4, Ndufa6, Ndufa8, Ndufaf1, Ndufaf2, Ndufaf6, Ndufaf8, Ndufb10, Ndufb4, Ndufb5, Ndufb6, Ndufb7, Ndufs2, Ndufs3, Ndufs5, Ndufs7, Ndufs8, Ndufv1, Ndufv2, Necab1, Necab2, Necab3, Necap1, Nectin1,
Nedd4l, Neil2, Nek10, Nek9, Nelfb, Nelfcd, Nelfe, Nemf, Neu2, Neurl4, Nexn, Nf2, Nfam1, Nfasc, Nfe2l1, Nfix, Nfkb1, Nfkbib, Nfkbie, Nfkbil1, Nfu1, Nfya, Nhlrc3, Nhp2, Nhsl2,
Nif3l1, Nim1k, Ninl, Nip7, Nipal1, Nipsnap1, Nisch, Nit1, Nkap, Nkapl, Nkrf, Nlgn2, Nmb, Nme3, Nme6, Nmt1, Nol11, Nol8, Nop10, Nop16, Nop53, Nosip, Notch1, Notch3, Npb,
Npepps, Npffr2, Nphp3, Nphp4, Npnt, Nppc, Npr1, Npr2, Nprl2, Nprl3, Nptx2, Npw, Nr0b2, Nr1h3, Nr1h4, Nr2c2, Nr2f6, Nr3c2, Nr6a1, Nrdc, Nrg4, Nsd3, Nsl1, Nsmaf, Nsmce4a,
Nsun2, Nsun5, Nt5c, Nt5c3, Nthl1, Ntn3, Ntpcr, Nubp1, Nubp2, Nucb1, Nucks1, Nudc, Nudcd1, Nudcd3, Nudt16, Nudt19, Nudt3, Nudt5, Nudt9, Nuf2, Nufip1, Numb, Nup107, Nup133, Nup153,
Nup155, Nup214, Nup35, Nup37, Nup85, Nup88, Nup93, Nupr1, Nutm2, Nwd2, Nxph3, Oard1, Oas2, Obsl1, Oc90, Ociad1, Ocstamp, Odad3, Odc1, Odf2, Odf2l, Oga, Ogdh, Ogfod2, Ogfod3,
Ogfr, Ogg1, Ola1, Olfm1, Oplah, Or10ag57, Or10am5, Or12d16-ps1, Or1e30, Or1x2, Or2t43, Or55b3, Or5ac21, Or5ac25, Or5d14, Or6c207, Or8h10, Orc2, Orc6, Ormdl3, Os9, Osbp, Osbp2, Osbpl10, Osbpl11,
Osbpl2, Osbpl8, Osbpl9, Oscp1, Oser1, Osr1, Ostc, Ostm1, Otof, Otop1, Otop2, Otub1, Otud6b, Otulin, Ovca2, Ovol1, Ovol2, Oxa1l, Oxct1, Oxsm, P2rx5, P2ry2, P3h1, P3h4, P4ha2,
P4htm, Pa2g4, Pabir2, Pabpc1, Pacc1, Pacsin3, Padi4, Padi6, Paf1, Pafah1b2, Pafah2, Pag1, Pagr1a, Pagr1b, Paip2, Pakap, Palld, Pals2, Pam16, Panx2, Papola, Papolb, Papolg, Pappa2, Papss1,
Paqr8, Pard6b, Pard6g, Park7, Parm1, Parp6, Pars2, Parva, Parvg, Pate2, Patj, Pawr, Pax1, Pax2, Pax5, Paxip1, Pbdc1, Pbrm1, Pbx3, Pcbp3, Pcbp4, Pcdh1, Pcdh9, Pcdha4, Pcdhga10,
Pcdhgb1, Pcdhgc3, Pced1a, Pcgf3, Pcid2, Pcif1, Pcmt1, Pcnp, Pcsk4, Pcsk7, Pcyt2, Pdap1, Pdcd2l, Pde12, Pde7a, Pde7b, Pdf, Pdgfa, Pdgfra, Pdhx, Pdia3, Pdk2, Pdlim7, Pdp1, Pdp2,
Pdpr, Pdrg1, Pds5a, Pdxdc1, Pdxk, Pdzd11, Pdzd2, Pdzd8, Pdzk1, Pdzk1ip1, Pea15a, Peds1, Pef1, Pemt, Per2, Pet100, Pet117, Pex1, Pex12, Pex16, Pex26, Pex7, Pfdn1, Pfdn2, Pfdn5,
Pfdn6, Pfkfb2, Pfkl, Pfkm, Pfn1, Pgam1, Pgap2, Pgap6, Pgbd1, Pggt1b, Pgls, Pgm5, Phactr2, Phactr3, Phb2, Phc3, Pheta2, Phf14, Phf21b, Phf23, Phf3, Phf5a, Phf6, Phkb, Phldb2,
Phlpp1, Phlpp2, Phospho1, Phox2a, Phpt1, Phrf1, Phtf1, Phtf2, Pi4ka, Pi4kb, Pias1, Pick1, Pidd1, Pierce2, Pigo, Pigp, Pigu, Pigv, Pih1d1, Pik3c3, Pik3ca, Pik3cd, Pik3ip1, Pik3r3, Pik3r4,
Pimreg, Pinx1, Pip4k2a, Pip5k1b, Piwil2, Pkhd1l1, Pkn1, Pkn2, Pkn3, Pknox1, Pknox2, Pkp3, Pla2g6, Plaa, Plaat1, Plaat5, Plau, Plb1, Plcb2, Plcd4, Pld1, Pld6, Plekha4, Plekhb1, Plekhg4,
Plekhm2, Plin3, Plk3, Plod2, Plod3, Plppr1, Plppr5, Plscr1, Plscr3, Plxna1, Plxna3, Plxnb1, Pmf1, Pmis2, Pml, Pmm1, Pmp22, Pms2, Pmvk, Pnisr, Pnkd, Pnpla1, Pnpla7, Podn, Poglut1,
Poglut2, Pold1, Pold2, Pold3, Poldip2, Pole3, Poll, Poln, Polq, Polr1b, Polr1c, Polr1d, Polr1h, Polr1has, Polr2f, Polr2h, Polr2j, Polr3b, Polr3d, Polr3g, Polr3k, Polrmt, Pomgnt1, Pop1, Pop5,
Pot1b, Pou2f1, Pou4f2, Pou4f3, Pou5f1, Pou6f1, Pou6f2, Ppcs, Ppdpf, Ppfia1, Ppfia2, Ppfia3, Ppib, Ppie, Ppil3, Ppil6, Ppm1a, Ppm1b, Ppm1h, Ppm1l, Ppme1, Ppox, Ppp1r10, Ppp1r12b, Ppp1r13b,
Ppp1r14a, Ppp1r14b, Ppp1r16b, Ppp1r18, Ppp1r21, Ppp1r35, Ppp1r8, Ppp2r2d, Ppp2r3c, Ppp2r3d, Ppp3ca, Ppp3cb, Pramel12, Prdm6, Prdx5, Preb, Prepl, Prickle1, Prim1, Prkab1, Prkag1, Prkci, Prkcsh, Prkdc, Prkra,
Prm2, Prmt5, Procr, Prok2, Prorp, Proser1, Proser2, Prpf19, Prpf38b, Prpf40a, Prpf6, Prpf8, Prpsap1, Prr14, Prr23a1, Prr29, Prr3, Prrc2b, Prrg2, Prss21, Prss45, Prtg, Prtn3, Prune1, Prxl2a,
Prxl2b, Prxl2c, Psen2, Psenen, Pskh1, Psma2, Psma6, Psma7, Psmb5, Psmc1, Psmc3, Psmc3ip, Psmc5, Psmd1, Psmd11, Psmd14, Psmd2, Psmd7, Psme1, Psme2, Psme3, Psme3ip1, Psme4, Pstpip1, Ptbp1,
Ptbp3, Ptger1, Ptges, Ptges3, Ptgir, Ptgr1, Ptgr2, Ptgs2, Pth2, Ptk2b, Ptms, Ptpa, Ptpdc1, Ptpn14, Ptpn18, Ptpn3, Ptpn6, Ptprcap, Ptrh1, Ptrhd1, Pttg1ip, Pum2, Pusl1, Pwwp2a, Pwwp2b,
Pxn, Qprt, Qrich2, Qtrt2, R3hcc1, R3hcc1l, R3hdm1, Rab11b, Rab11fip3, Rab18, Rab1a, Rab21, Rab27a, Rab2a, Rab2b, Rab37, Rab3a, Rab3b, Rab40c, Rab43, Rab5c, Rab5if, Rabac1, Rabgap1l, Rabgef1,
Rabif, Rabl2, Rabl6, Rac1, Racgap1, Rack1, Rad1, Rad21, Rad51, Rad51ap1, Rad51b, Rad52, Rad54l, Rad9b, Rae1, Raet1e, Raf1, Ralgapb, Ramacl, Ramp1, Ramp3, Ranbp1, Rap1b, Rap1gap, Rapgef1,
Rapgefl1, Rarb, Rasa3, Rasa4, Rasd2, Rasgrp2, Rasgrp4, Rasl2-9, Rassf4, Rb1, Rbbp4, Rbfa, Rbm10, Rbm18, Rbm19, Rbm20, Rbm25, Rbm26, Rbm27, Rbm3, Rbm34, Rbm38, Rbm43, Rbm6, Rbm7,
Rbm8a, Rbms1, Rbms2, Rbms3, Rbmxl1, Rbp7, Rbpms, Rbpms2, Rcan1, Rcan3, Rcc1, Rcc1l, Rccd1, Rchy1, Rcor2, Rdh10, Rdh11, Rdh13, Reck, Reep6, Relb, Resf1, Resp18, Ret, Retn,
Retreg2, Retreg3, Rexo1, Rexo4, Rfc1, Rfc3, Rfc4, Rffl, Rgl1, Rgma, Rgmb, Rgn, Rgs12, Rgs19, Rgs3, Rhbdd1, Rhbdf1, Rhbdf2, Rhcg, Rhebl1, Rhoa, Rhoq, Rhot2, Rhpn2, Ric8b,
Rif1, Rigi, Rimklb, Rin2, Rin3, Ring1, Riok1, Riok3, Ripor1, Ripor2, Rit1, Rit2, Rita1, Rmnd5a, Rmp64, Rnase12, Rnaseh1, Rnasek, Rnasel, Rnf10, Rnf121, Rnf122, Rnf13, Rnf130, Rnf135,
Rnf145, Rnf167, Rnf182, Rnf187, Rnf20, Rnf207, Rnf214, Rnf24, Rnf25, Rnf31, Rnf4, Rnf5, Rnf8, Rnft1, Rngtt, Rnls, Rnpepl1, Ror1, Rora, Rpap1, Rpap3, Rpf1, Rpf2, Rpl12, Rpl13a,
Rpl14, Rpl18, Rpl24, Rpl27, Rpl32, Rpl36a, Rpl37, Rpl37a, Rpl39l, Rpl41, Rpl5, Rpl7, Rpl7a, Rpl7l1, Rpn1, Rpp21, Rpp25l, Rprd2, Rprm, Rps11, Rps13, Rps14, Rps15a, Rps18, Rps19,
Rps2, Rps21, Rps24, Rps27l, Rps29, Rps5, Rps6ka1, Rps6ka2, Rps6ka4, Rps6kb1, Rraga, Rreb1, Rrm1, Rrp15, Rrp1b, Rrp36, Rrp8, Rsl1, Rsph6a, Rsph9, Rspo4, Rspry1, Rsrc1, Rsrc2, Rsrp1,
Rsu1, Rtf2, Rtkn, Rtkn2, Rtn3, Rtn4ip1, Ruvbl1, Rwdd1, Rwdd3, Rxrb, Rybp, S100pbp, S1pr2, Safb, Safb2, Sall2, Samd11, Samd8, Sap30l, Sar1b, Sarm1, Sars2, Sart3, Sass6, Satb1,
Sbds, Sbf1, Sbf2, Sbk1, Scaf1, Scarb1, Scfd1, Scfd2, Scg5, Scgb1b27, Scgb1c1, Schip1, Scml4, Scn1a, Scn8a, Scn9a, Sco1, Scoc, Scp2, Scrt1, Scyl1, Scyl3, Sdccag8, Sdf4, Sdhaf3,
Sdhd, Sec11c, Sec13, Sec14l1, Sec16b, Sec22b, Sec23b, Sec23ip, Sec24a, Sec31a, Sec61a1, Secisbp2, Selenof, Selenok, Sema3f, Sema4a, Sema4b, Sema4c, Sema4d, Senp1, Senp3, Septin14, Septin2, Septin4, Septin7,
Septin9, Serac1, Serinc5, Serpinb6a, Serpinc1, Sertad4, Sesn1, Sestd1, Setd2, Setd5, Setd6, Setmar, Sez6l, Sez6l2, Sf1, Sf3a2, Sf3b2, Sf3b3, Sf3b4, Sfi1, Sfmbt1, Sfmbt2, Sfr1, Sfswap, Sft2d2,
Sgms1, Sgsm1, Sgta, Sh2b1, Sh2d3c, Sh3bgr, Sh3gl1, Shank1, Shank3, Shb, Shisa9, Shld1, Shmt1, Shmt2, Shoc2, Shpk, Shprh, Shroom2, Siah3, Sidt2, Sigmar1, Sike1, Sin3a, Sirt1, Sirt2,
Sirt6, Sirt7, Sit1, Six3, Skap2, Ski, Skic2, Skp2, Slc10a4, Slc10a7, Slc12a5, Slc12a6, Slc15a3, Slc15a4, Slc16a10, Slc16a8, Slc16a9, Slc17a5, Slc19a1, Slc1a2, Slc1a5, Slc20a2, Slc22a23, Slc22a7, Slc23a1,
Slc24a3, Slc25a10, Slc25a11, Slc25a12, Slc25a15, Slc25a17, Slc25a18, Slc25a19, Slc25a20, Slc25a22, Slc25a44, Slc25a46, Slc25a51, Slc27a4, Slc27a6, Slc2a5, Slc2a8, Slc31a2, Slc35a1, Slc35a5, Slc35b1, Slc35b4, Slc35c1, Slc35d3, Slc35e2,
Slc35h1, Slc37a2, Slc38a1, Slc38a10, Slc38a12, Slc38a4, Slc38a6, Slc39a1, Slc39a10, Slc39a3, Slc39a7, Slc39a9, Slc41a1, Slc41a3, Slc43a1, Slc44a5, Slc45a3, Slc45a4, Slc4a11, Slc4a1ap, Slc4a3, Slc5a10, Slc5a6, Slc60a2b, Slc66a2,
Slc68a1, Slc68a2, Slc7a10, Slc7a5, Slc8b1, Slc9a8, Slco1a4, Slf1, Slfn14, Slfn5, Slfn9, Slirp, Slmap, Slx1b, Slx4, Slx4ip, Smad4, Smap1, Smarca4, Smarcad1, Smarcc1, Smarcd3, Smc1a, Smchd1, Smcp,
Smcr8, Smg7, Smg8, Smim1, Smim14, Smim26, Smim30, Smpd2, Smpd5, Smpdl3b, Smtn, Smurf1, Smurf2, Smyd1, Smyd2, Snai3, Snap25, Snapc2, Snapc4, Sned1, Snf8, Snrnp35, Snrpb2, Snupn, Snx29,
Snx3, Snx5, Socs1, Socs5, Sorbs2, Sox4, Sp2, Sp4, Spaca6, Spag7, Spam1, Sparc, Sparcl1, Spart, Spata13, Spata3, Spata31d1a, Spata31e2, Spata6l, Spata7, Spc25, Specc1, Spef1l, Speg, Sphk1,
Sphk2, Spic, Spint1, Spire1, Spire2, Spmap2l, Spmip8, Spns2, Spop, Spopl, Spout1, Sppl2b, Sppl3, Spryd4, Spsb1, Spsb3, Spsb4, Sptan1, Sptb, Sptbn1, Sptlc1, Sptlc2, Sptssa, Spx, Src,
Srd5a1, Srd5a2, Srebf1, Srfbp1, Srm, Srms, Srp14, Srp72, Srpk1, Srpra, Srrm2, Srsf11, Srsf7, Ss18l1, Ssbp2, Ssbp3, Ssc4d, Ssh1, Ssr2, Ssr3, Sstr2, St3gal2, St3gal3, St3gal4, St6gal1,
St6galnac4, Stat3, Stau1, Stk16, Stk24, Stk26, Stk36, Stk38l, Stk40, Stoml2, Stra6, Stradb, Strip1, Strn, Stt3a, Stx18, Stx1a, Stx2, Stx8, Stxbp6, Sucla2, Sucnr1, Suco, Suds3, Sugct,
Sugp2, Sugt1, Sulf1, Sulf2, Sult5a1, Sumo2, Sumo3, Supt4a, Supt7l, Supv3l1, Surf1, Surf2, Suv39h2, Svop, Svopl, Swi5, Swsap1, Sycp2, Syf2, Syn3, Syne2, Syngr1, Syngr2, Syngr4, Synj2,
Synm, Synpr, Sypl2, Sys1, Syt11, Syt13, Syt4, Syt9, Szrd1, Tab2, Tab3, Tacc1, Taco1, Tada3, Taf1a, Taf6, Taf7, Tamm41, Tanc1, Tango2, Tap1, Tap2, Tardbp, Tars2, Tas2r113,
Tas2r135, Tasp1, Tatdn3, Tbc1d1, Tbc1d13, Tbc1d14, Tbc1d17, Tbc1d24, Tbc1d8, Tbcd, Tbl3, Tbpl1, Tbx15, Tbx21, Tbx3, Tcaf2, Tcam1, Tcea1, Tcea3, Tceal1, Tceanc2, Tcerg1l, Tcf23, Tcf24, Tcf3,
Tcf4, Tcirg1, Tcp1, Tcp11, Tcp11l1, Tcta, Tctn3, Tdg, Tedc1, Tefm, Tekt1, Tekt2, Tenm4, Tepsin, Tex15, Tex261, Tex264, Tfam, Tfb2m, Tfdp2, Tfeb, Tgs1, Thada, Thap1, Thap12,
Thap3, Thap7, Thbs3, Thoc1, Thop1, Thra, Thumpd3, Tiam1, Ticam2, Ticrr, Tigar, Timcc, Timm10b, Timm29, Timm50, Timm8b, Timm9, Timmdc1, Tiprl, Tirap, Tjp1, Tjp2, Tjp3, Tlcd1, Tldc2,
Tle2, Tle3, Tlk1, Tll1, Tln1, Tlr5, Tm4sf5, Tm6sf1, Tm9sf3, Tm9sf4, Tmbim4, Tmc2, Tmc5, Tmc6, Tmcc1, Tmcc3, Tmco6, Tmed10, Tmed9, Tmem101, Tmem108, Tmem109, Tmem116, Tmem120a, Tmem123,
Tmem128, Tmem131, Tmem132d, Tmem143, Tmem147, Tmem151a, Tmem163, Tmem167, Tmem170b, Tmem18, Tmem184c, Tmem201, Tmem203, Tmem210, Tmem216, Tmem217, Tmem218, Tmem231, Tmem234, Tmem240, Tmem243, Tmem245, Tmem255b, Tmem259, Tmem42,
Tmem53, Tmem59, Tmem60, Tmem63a, Tmem63b, Tmem68, Tmem74b, Tmem87a, Tmem8b, Tmem9, Tmem94, Tmem95, Tmf1, Tmod3, Tmprss7, Tmt1a3, Tmx2, Tnfaip8, Tnfrsf22, Tnfrsf4, Tnfrsf9, Tnip1, Tnks2, Tnn, Tnnt1,
Tnpo2, Tnpo3, Tnrc6c, Tns1, Tns3, Tomm20l, Tomm40, Tomm40l, Tomm7, Tomm70a, Topbp1, Tor1a, Tor1aip1, Tor1b, Tox2, Tox4, Tpd52l2, Tpgs1, Tph1, Tpm1, Tpm3, Tpm4, Tpp2, Tppp3, Tpr,
Tpra1, Tprg1l, Tprn, Tradd, Traf5, Traf7, Traj4, Trak2, Trappc14, Trappc2b, Trappc6a, Trappc6b, Trappc8, Trappc9, Trarg1, Trf, Trhde, Tril, Trim11, Trim3, Trim52, Trim63, Trip10, Trip13, Trip4,
Trmt1, Trmt11, Trmt112, Trmt13, Trmt2a, Trmt44, Trmt6, Troap, Trp53, Trp53bp1, Trp53inp2, Trp53rkb, Trpc4, Trpm1, Trpm2, Trpm5, Trpm8, Trpv4, Trrap, Trub2, Tsacc, Tsc1, Tsc2, Tsc22d2, Tsfm,
Tspan17, Tspan31, Tspan4, Tspan5, Tspo, Tspyl2, Tspyl4, Tssk1b, Tssk6, Tst, Tstd3, Ttbk1, Ttbk2, Ttc13, Ttc14, Ttc16, Ttc17, Ttc23, Ttc3, Ttc32, Ttc39c, Ttc39d, Ttc4, Ttc7, Ttc9c,
Ttf2, Ttll1, Ttll11, Ttll6, Ttll9, Tuba1b, Tuba1c, Tuba4a, Tubd1, Tube1, Tubg1, Tubgcp2, Tulp1, Tulp3, Tusc2, Tvp23a, Tvp23b, Txlna, Txn1, Txn2, Txndc15, Txndc9, Txnl4b, Tyro3, Tyw1,
Tyw2, Tzmp1, U2af1l4, U2surp, Uba5, Uba52, Uba6, Uba7, Ubac2, Ubap2l, Ube2c, Ube2d2b, Ube2d3, Ube2s, Ube2v1, Ube3a, Ube3b, Ube3c, Ube3d, Ube4a, Ubl7, Ublcp1, Ubn1, Ubn2, Ubqln4,
Ubr4, Ubr7, Ubtd1, Ubxn1, Ubxn8, Uchl1, Ucma, Ufc1, Ufd1, Ufm1, Ufsp2, Ugdh, Uhmk1, Uhrf2, Ulk4, Unc119b, Unc13a, Unc13d, Unc45a, Unc50, Unc5cl, Upf2, Upp1, Upp2, Uqcc4,
Uqcc6, Uqcr11, Uqcrc1, Uqcrh, Urb1, Use1, Usf1, Usf2, Ush1g, Usp19, Usp20, Usp21, Usp28, Usp3, Usp30, Usp31, Usp36, Usp37, Usp38, Usp48, Usp49, Usp5, Usp54, Usp8, Uspl1,
Utp14a, Uvrag, Uvssa, Vamp1, Vamp3, Vapb, Vars2, Vash2, Vav1, Vav2, Vcf2, Vcpip1, Vdac1, Vdac2, Vdr, Vezt, Vgf, Vgll4, Vhl, Vil1, Vma12, Vma22, Vmn1r181, Vmn1r235, Vmn1r4,
Vmn2r3, Vopp1, Vps13a, Vps13d, Vps16, Vps28, Vps35l, Vps36, Vps41, Vps4a, Vps4b, Vps50, Vps51, Vps52, Vps72, Vps8, Vps9d1, Vrk3, Vstm2a, Vstm2b, Vti1a, Vtn, Vwa3a, Vwa3b, Vwc2,
Vwc2l, Wac, Wasf2, Washc5, Wbp2, Wdfy1, Wdfy2, Wdhd1, Wdpcp, Wdr11, Wdr3, Wdr31, Wdr33, Wdr45, Wdr46, Wdr53, Wdr70, Wdr75, Wdr77, Wdr90, Wdsub1, Wdtc1, Wfdc21, Wfdc3, Wfikkn2,
Whamm, Whr1, Wipf2, Wnk1, Wnk4, Wnt8a, Wrap53, Wrap73, Wsb1, Wscd1, Wscd2, Wtap, Xab2, Xkr6, Xkr7, Xndc1, Xntrpc, Xpo6, Xrcc2, Xrcc4, Xtbd1, Xylt2, Ybx1, Ydjc, Yes1,
Yif1a, Yipf2, Yipf3, Yjefn3, Yju2, Yju2b, Yme1l1, Ywhah, Ywhaq, Ywhaz, Zbed4, Zbed6, Zbtb11, Zbtb12, Zbtb14, Zbtb16, Zbtb17, Zbtb2, Zbtb32, Zbtb34, Zbtb4, Zbtb40, Zbtb43, Zbtb46, Zbtb49,
Zbtb6, Zbtb7a, Zbtb7b, Zbtb8os, Zc3h10, Zc3h11a, Zc3h12a, Zc3h13, Zc3h15, Zc3h3, Zc3h4, Zc3h6, Zcchc14, Zcchc24, Zcchc4, Zcchc7, Zcwpw1, Zdhhc12, Zdhhc14, Zdhhc21, Zdhhc3, Zdhhc6, Zdhhc7, Zfand2a, Zfp1006,
Zfp12, Zfp120, Zfp13, Zfp141, Zfp143, Zfp146, Zfp160, Zfp182, Zfp229, Zfp24, Zfp251, Zfp26, Zfp273, Zfp276, Zfp322a, Zfp326, Zfp334, Zfp369, Zfp383, Zfp384, Zfp385a, Zfp385b, Zfp408, Zfp423, Zfp426,
Zfp444, Zfp456, Zfp458, Zfp473, Zfp511, Zfp512b, Zfp513, Zfp518b, Zfp523, Zfp524, Zfp526, Zfp536, Zfp54, Zfp558, Zfp560, Zfp563, Zfp568, Zfp574, Zfp597, Zfp598, Zfp606, Zfp607a, Zfp61, Zfp617, Zfp622,
Zfp652, Zfp658, Zfp661, Zfp68, Zfp687, Zfp688, Zfp689, Zfp696, Zfp7, Zfp706, Zfp707, Zfp715, Zfp719, Zfp729a, Zfp738, Zfp74, Zfp740, Zfp747, Zfp747l1, Zfp764, Zfp764l1, Zfp768, Zfp771, Zfp788, Zfp804a,
Zfp809, Zfp811, Zfp819, Zfp839, Zfp84, Zfp846, Zfp850, Zfp866, Zfp882, Zfp932, Zfp935, Zfp936, Zfp94, Zfp940, Zfp941, Zfp949, Zfp952, Zfp953, Zfp959, Zfp960, Zfp995, Zfp998, Zfpm1, Zfyve28, Zgpat,
Zic5, Zkscan3, Zmat2, Zmat4, Zmpste24, Zmym4, Zmym5, Zmym6, Zmynd12, Zmynd15, Zmynd19, Zmynd8, Znhit1, Znrd2, Znrf1, Znrf3, Zpr1, Zranb3, Zrsr2-ps1, Zscan10, Zscan25, Zswim2, Zswim4, Zyg11b, Zzef1
